# Episodic tachypnea

Organism: Homo sapiens
Source: Human Phenotype Ontology gene annotations

Episodes of very rapid breathing.

Genes with this phenotype in their diseases (46):
- ACADVL (acyl-CoA dehydrogenase very long chain): Very long chain acyl-CoA dehydrogenase deficiency (ORPHA:26793, occasional)
- AHI1 (Abelson helper integration site 1): Isolated Joubert syndrome (ORPHA:475, very frequent); Joubert syndrome 3 (OMIM:608629)
- ARL13B (ARF like GTPase 13B): Isolated Joubert syndrome (ORPHA:475, very frequent)
- ARL3 (ARF like GTPase 3): Isolated Joubert syndrome (ORPHA:475, very frequent)
- ARMC9 (armadillo repeat containing 9): Isolated Joubert syndrome (ORPHA:475, very frequent)
- B9D1 (B9 domain containing 1): Isolated Joubert syndrome (ORPHA:475, very frequent)
- B9D2 (B9 domain containing 2): Isolated Joubert syndrome (ORPHA:475, very frequent)
- CBY1 (chibby 1, beta catenin antagonist): Isolated Joubert syndrome (ORPHA:475, very frequent)
- CC2D2A (coiled-coil and C2 domain containing 2A): Joubert syndrome 9 (OMIM:612285, 12/20)
- CDKL5 (cyclin dependent kinase like 5): Atypical Rett syndrome (ORPHA:3095, frequent)
- CEP104 (centrosomal protein 104): Isolated Joubert syndrome (ORPHA:475, very frequent)
- CEP120 (centrosomal protein 120): Isolated Joubert syndrome (ORPHA:475, very frequent)
- CEP290 (centrosomal protein 290): Joubert syndrome 5 (OMIM:610188)
- CEP41 (centrosomal protein 41): Isolated Joubert syndrome (ORPHA:475, very frequent)
- CPLANE1 (ciliogenesis and planar polarity effector complex subunit 1): Isolated Joubert syndrome (ORPHA:475, very frequent); Orofaciodigital syndrome type 6 (ORPHA:2754, occasional)
- CSPP1 (centrosome and spindle pole associated protein 1): Isolated Joubert syndrome (ORPHA:475, very frequent)
- FAM149B1 (family with sequence similarity 149 member B1): Orofaciodigital syndrome type 6 (ORPHA:2754, occasional)
- FBP1 (fructose-bisphosphatase 1): Fructose-1,6-bisphosphatase deficiency (ORPHA:348, occasional)
- GABBR2 (gamma-aminobutyric acid type B receptor subunit 2): Atypical Rett syndrome (ORPHA:3095, frequent)
- HYLS1 (HYLS1 centriolar and ciliogenesis associated): Isolated Joubert syndrome (ORPHA:475, very frequent)
- IFT74 (intraflagellar transport 74): Isolated Joubert syndrome (ORPHA:475, very frequent)
- INPP5E (inositol polyphosphate-5-phosphatase E): Isolated Joubert syndrome (ORPHA:475, very frequent); Joubert syndrome 1 (OMIM:213300)
- KATNIP (katanin interacting protein): Isolated Joubert syndrome (ORPHA:475, very frequent)
- KIAA0586 (KIAA0586): Isolated Joubert syndrome (ORPHA:475, very frequent)
- KIAA0753 (KIAA0753): Isolated Joubert syndrome (ORPHA:475, very frequent); Orofaciodigital syndrome type 6 (ORPHA:2754, occasional)
- KIF7 (kinesin family member 7): Orofaciodigital syndrome type 6 (ORPHA:2754, occasional)
- MECP2 (methyl-CpG binding protein 2): Atypical Rett syndrome (ORPHA:3095, frequent)
- MKS1 (MKS transition zone complex subunit 1): Isolated Joubert syndrome (ORPHA:475, very frequent)
- NTNG1 (netrin G1): Atypical Rett syndrome (ORPHA:3095, frequent)
- OFD1 (OFD1 centriole and centriolar satellite protein): Isolated Joubert syndrome (ORPHA:475, very frequent); Orofaciodigital syndrome type 6 (ORPHA:2754, occasional)
- PDE6D (phosphodiesterase 6D): Isolated Joubert syndrome (ORPHA:475, very frequent); Orofaciodigital syndrome type 6 (ORPHA:2754, occasional)
- PIBF1 (progesterone immunomodulatory binding factor 1): Isolated Joubert syndrome (ORPHA:475, very frequent)
- RPGRIP1L (RPGRIP1 like): Joubert syndrome 7 (OMIM:611560)
- SMC1A (structural maintenance of chromosomes 1A): Atypical Rett syndrome (ORPHA:3095, frequent)
- SUFU (SUFU negative regulator of hedgehog signaling): Isolated Joubert syndrome (ORPHA:475, very frequent)
- TCTN1 (tectonic family member 1): Isolated Joubert syndrome (ORPHA:475, very frequent)
- TCTN2 (tectonic family member 2): Isolated Joubert syndrome (ORPHA:475, very frequent)
- TCTN3 (tectonic family member 3): Isolated Joubert syndrome (ORPHA:475, very frequent); Orofaciodigital syndrome type 6 (ORPHA:2754, occasional)
- TMEM216 (transmembrane protein 216): Joubert syndrome 2 (OMIM:608091); Orofaciodigital syndrome type 6 (ORPHA:2754, occasional)
- TMEM218 (transmembrane protein 218): Isolated Joubert syndrome (ORPHA:475, very frequent)
- TMEM231 (transmembrane protein 231): Orofaciodigital syndrome type 6 (ORPHA:2754, occasional)
- TMEM237 (transmembrane protein 237): Isolated Joubert syndrome (ORPHA:475, very frequent)
- TMEM67 (transmembrane protein 67): Isolated Joubert syndrome (ORPHA:475, very frequent)
- TOGARAM1 (TOG array regulator of axonemal microtubules 1): Isolated Joubert syndrome (ORPHA:475, very frequent)
- TOPORS (TOP1 binding arginine/serine rich protein, E3 ubiquitin ligase): Orofaciodigital syndrome type 6 (ORPHA:2754, occasional)
- UQCRC2 (ubiquinol-cytochrome c reductase core protein 2): mitochondrial complex III deficiency nuclear type 5 (OMIM:615160, 2/3)

Identifier: HP:0002876
Synonyms: Hyperpnea, episodic
Parent terms: is a Tachypnea
